# negative regulation of embryonic development

Organism: Arabidopsis thaliana
Source: Gene Ontology annotations
Aspect: biological process
Evidence codes: IMP mutant phenotype

Any process that stops, prevents, or reduces the frequency, rate or extent of embryonic development.

Genes annotated directly (1):
- VCL1 (vacuoleless1 (VCL1)): involved in, IMP PMID:11702788

Identifier: GO:0045992
Synonyms: down regulation of embryonic development; down-regulation of embryonic development; downregulation of embryonic development
Parent terms: is a regulation of embryonic development; is a negative regulation of developmental process; is a negative regulation of multicellular organismal process
Regulates: negatively regulates embryo development
